# TG(22:2(13Z,16Z)/14:1(9Z)/22:5(4Z,7Z,10Z,13Z,16Z))

Organism: Homo sapiens
Source: Harmonizome dataset HMDB Metabolites of Enzymes
Set type: metabolite
Association: protein-metabolite associations by manual literature curation
Measurement: association by literature curation

Genes (34):
PNLIP, CPT1A, APOE, CPT2, MOGAT3, PNPLA3, CETP, CES1, APOC3, PNLIPRP1, DGAT2, LIPF, LIPC, MOGAT2, SLC27A1, CD36, APOA5, P4HB, DGAT1, APOA1, PLB1, MGLL, APOB, CEL, LIPA,
MTTP, LIPG, LPL, MOGAT1, APOA4, PNPLA4, LIPE, CPT1B, PNLIPRP2

Link: http://www.hmdb.ca/metabolites/HMDB54413
